GO term: voltage-gated potassium channel complex
Species: Xenopus tropicalis
Database: Gene Ontology annotations
Description: A protein complex that forms a transmembrane channel through which potassium ions may cross a cell membrane in response to changes in membrane potential.
Identifier: GO:0008076
Synonyms: voltage gated potassium channel complex; voltage-dependent potassium channel complex; voltage-sensitive potassium channel complex
Parent terms: is a potassium channel complex; is a plasma membrane protein complex
Child terms with annotated genes: HCN channel complex (3)
Aspect: cellular component
Evidence codes: IBA biological aspect of ancestor; IEA electronic annotation

Genes annotated directly: part of, IEA; IBA (32):
kcna1 kcna10 kcna2 kcna3 kcna4 kcna5 kcna6 kcna7 kcnb1 kcnb2 kcnc1 kcnc2 kcnc4 kcnd1 kcnd2 kcnd3 kcnf1 kcng1 kcng2 kcng3 kcng4 kcnq1 kcnq2 kcnq3 kcns1
kcns2 kcns3 kcnv1 kcnv2 LOC100492908 LOC100494007 LOC100497714

Genes annotated directly: part of, IBA (21):
- LOC100493708 (inactive dipeptidyl peptidase 10-like)
- kcnab3 (potassium channel, voltage gated subfamily A regulatory beta subunit 3)
- kcnq4 (potassium channel, voltage gated KQT-like subfamily Q, member 4)
- kcnmb4 (potassium channel subfamily M regulatory beta subunit 4)
- dpp10 (dipeptidyl-peptidase 10 (inactive))
- kcne1 (potassium channel, voltage gated subfamily E regulatory beta subunit 1)
- kcnmb1 (potassium channel subfamily M regulatory beta subunit 1)
- lrrc52 (leucine rich repeat containing 52)
- kcnh1 (potassium voltage-gated channel subfamily H member 1)
- amigo1 (adhesion molecule with Ig-like domain 1)
- kcnab2 (potassium channel, voltage gated subfamily A regulatory beta subunit 2)
- kcnip2 (Kv channel interacting protein 2)
- kcnq5 (potassium channel, voltage gated KQT-like subfamily Q, member 5)
- kcnmb2 (potassium channel subfamily M regulatory beta subunit 2)
- dpp6 (dipeptidyl-peptidase 6)
- kcnip1 (Kv channel interacting protein 1)
- kcnmb3 (potassium channel subfamily M regulatory beta subunit 3)
- kcnh5 (potassium voltage-gated channel subfamily H member 5)
- kcnip4 (Kv channel interacting protein 4)
- kcnab1 (potassium channel, voltage gated subfamily A regulatory beta subunit 1)
- kcnip3 (potassium voltage-gated channel interacting protein 3)

Further genes annotated to more specific terms (3):
hcn4, hcn1, hcn2
